# OV90_OVARY

Organism: Homo sapiens
Source: Harmonizome dataset CCLE Cell Line Proteomics
Set type: cell line
Association: gene-cell line associations by differential expression of genes across cell lines
Measurement: protein expression by mass spectrometry

Serous Ovarian Cancer cell line (Cancer Cell Line Encyclopedia)

Genes (297):
CORO1A, SZRD1, CASP10, ST3GAL2, CHEK2, RPS14, TRIM37, SQOR, ZC3H3, GFOD1, ZMAT2, IGFN1, ZC3H10, TYSND1, GGA3, SH2B1, PIP5K1A, HLA-C, ABCC10, AP3M1, MIB2, SPNS1, SNCA, ELP6, WWP1,
TSR3, KIF3C, PSMG3, PLEKHA6, GPRIN1, CHLSN, DEGS1, FKBP15, CNRIP1, APH1A, CRTC1, MYD88, MBTPS2, ARID1B, S100A4, C1orf21, IFT22, SEC31A, POLR1H, TNRC18P2, CHKA, C7orf25, CPNE2, MYO5C, CHORDC1,
POLR1A, FBXO42, POLG2, TMEM147, MYO10, CPNE1, RAB39B, HMGCS1, LZTS3, NPRL2, ZNF362, NPAT, PLG, CSDE1, N4BP3, TPM3, NLRX1, PDLIM7, UBQLN3, ELMO3, NAA40, GNL3L, RAB1A, ITM2C, AGPAT1,
PRRC2A, RCAN3, IPO9, LDHB, QTRT1, SLC9A6, FBN2, SLCO4A1, SYNC, HEMGN, RRN3, ORAI1, ZBTB7B, SRSF3, APLF, SLC25A16, CACNA2D1, SKA3, EFCAB14, PXN, ITPRIPL2, RSBN1L, MB21D2, THTPA, OSGEP,
BUD23, EIF2B5, EVC2, CLDN6, MED15, VWA5A, WDR83, ATP9B, GAB1, KDSR, WDTC1, MEF2A, GMPPB, CLIC2, KGD4, BEND3, NUDT3, SMC6, PEX7, CHD3, UQCRC1, KIF5B, UQCC6, SPDL1, ACOT2,
VPS36, TAOK3, IFI30, ARID1A, NCOR2, TICAM1, SRSF5, STT3A, MUC4, CBR1, MAPK6, PPP6C, NUDT22, ATP6V1A, QSER1, PAFAH1B1, SLC4A2, ATG101, VPS28, ZCCHC8, SEMA4D, DDX5, TRIM24, SLX4, GLE1,
ZNF830, RFFL, CD58, LCORL, DCPH1, FOXP1, DGCR8, RPL36AL, BHLHE40, DST, FNBP4, SPTBN4, FBXL17, AP4M1, HNRNPAB, EWSR1, RGS14, ZFP36L1, RAB18, ADCY9, CSNK1G3, TADA2B, CMC2, SLC12A2, SPART,
SMC3, CD109, NUDT8, PRKAG1, NSD3, ACTR3, PLCD1, DHX32, METTL26, CCDC71L, NPM3, GTF3C2, UGP2, EIF3F, JARID2, NOS1AP, NR5A1, PRKRA, MTCO2P12, IFRD1, FLII, TST, CENPS, ANKHD1, HYCC2,
CES1, HLA-F, CTNNB1, KRT12, GFPT2, XIAP, THEM6, RAD51AP1, DCLK1, CABIN1, PIP5K1C, RBKS, ZNF574, F5, CCDC97, CARS1, PPM1B, DCAF16, AK4, TMX2, MTG2, SPTLC2, LASP1, SREK1, PGM2,
MOB1B, FHIP1B, OGDH, FIGNL1, HECTD4, ENOX1, NCBP2, TXNDC9, PPIL4, SCN11A, PAX9, PPP2R2A, ATL3, UBE2D2, RAVER2, TMA7, PAX8, TTC33, G6PC3, GCDH, HACD3, GATD3, PLXNB3, LPGAT1, PPP2R5D,
KCNAB2, TPM1, RALY, PLXDC2, THY1, STIM2, USP3, NFAT5, RENBP, CRYM, SNRPF, SLC39A8, SMYD4, SOX4, HMGN4, F2, CAMK2B, FIP1L1, TMCC2, MLF1, RPS2, ZNF503, HDHD2, CARD19, NCAPG,
POLE, GSN, CCNB2, MGAT1, NR2F1, COPS7A, STK35, TNNI3K, CISD2, MED21, ARHGEF7, TSC22D1, ZNF185, ZNF511, TTC3, NCLN, ABHD6, CCDC9B, IFT140, APOC3, GALNT11, SIDT2

Link: https://depmap.org/portal/cell_line/OV90_OVARY
